L-proline biosynthetic process
Pseudomonas aeruginosa PAO1, Gene Ontology annotations

The chemical reactions and pathways resulting in the formation of L-proline, an L-enantiomer of a chiral, cyclic, nonessential alpha-amino acid found in peptide linkage in proteins.

Identifier: GO:0055129
Parent terms: is a L-proline metabolic process; is a glutamate family amino acid biosynthetic process
Aspect: biological process
Evidence codes: IBA biological aspect of ancestor; IEA electronic annotation

Genes annotated directly (4):
- proA (gamma-glutamyl phosphate reductase): involved in, IEA
- proB (gamma-glutamyl kinase): involved in, IEA; IBA
- proC (pyrroline-5-carboxylate reductase): involved in, IEA; IBA
- putA (bifunctional proline dehydrogenase/pyrroline-5-carboxylate dehydrogenase): involved in, IEA
